# UFM1 conjugating enzyme activity

Organism: Xenopus laevis
Source: Gene Ontology annotations
Aspect: molecular function
Evidence codes: IEA electronic annotation

Isoenergetic transfer of UFM1 from one protein to another via the reaction X-UFM1 + Y = Y-UFM1 + X, where both the X-UFM1 and Y-UFM1 linkages are thioester bonds between the C-terminal amino acid of UFM1 and a sulfhydryl side group of a cysteine residue.

Genes annotated directly (1):
- ufc1.L (ubiquitin-fold modifier conjugating enzyme 1 L homeolog): enables, IEA

Identifier: GO:0061657
Parent terms: is a ubiquitin-like protein conjugating enzyme activity; is a UFM1 transferase activity
